Transcription factor: ELF3 (E74 like ETS transcription factor 3)
Species: Homo sapiens
Database: ChEA3 tissue library, other lower GI
Content: genes co-expressed with the factor in samples of this tissue

Co-expressed genes (300):
PNP, RNF186, TMC5, CDX1, CDH1, GLYCTK, OVOL1, AP1G2, KCNQ1, ACOT11, PRSS3, LGALS9C, CALM1, CAPN9, VIPR1, MST1R, PRSS8, BRINP3, PRR13, B3GNT7, LMO7, TMEM139, PDPK1, SLC37A4, FAM3D,
TRIM40, FER1L6, ABO, SULT1A4, RIPK4, CA7, BLNK, SLC37A1, SULT1A2, PRSS2, CAPN5, SULT1A1, LYZ, MPEG1, CPT2, TRPM5, REP15, SPNS3, MYB, MROH3P, ATP2C2, MAN2A2, NPNT, PGCKA1, CLUHP3,
SEMA4G, ZBTB45P2, TJP3, FUT4, LGALS9B, TUBAL3, PINK1, ITLN2, REG3A, BRI3BP, TMEM184A, SLX1A, KCNE3, PDZK1, SACK1G, TMEM238L, TBC1D14, CHFR, AP1B1, KIF1C, TSPAN33, CDK5R2, HNRNPA1P70, DGKD, RP11-903H12.5,
SMCO4, CYP4F2, AGAP9, FUT6, NCK2, PDXDC1, TRIM31, SACK1F, IGKC, NEURL4, SH3BP1, CCRL2, SMPDL3B, MAPKBP1, LAP3, MLEC, TCP10L3, SMIM31, SCN4A, KIF13B, FLVCR2, C1QTNF3-AMACR, DGAT2, GOLGA7B, SLC28A2,
CERS2, EXOC3, TRAC, NOS2, CAMK2G, PVALEF, MALRD1, TMEM102, ITGAL, RP11-157L3.9, SASH3, TLX1, AC073150.6, GFER, OAS1, EDC4, TTC36, KDM8, SLC25A34, DLG3, C3orf85, SEC16B, RETNLB, IGKV2D-28, MALL,
BPHL, CASP1, NKX2-2, PDXDC2P, BCAR3, IGKJ1, KRT73, CALML3, H3C15, H3C14, NPAS2, GIMD1, RALGPS1, SKOR1, ARHGAP27, AKR1C2, RBM47, SEPHS2, MYH2, TMEM229A, HTR3E, F11, AP003419.11, CADM3, RP11-1223D19.5,
PHB1P8, SPECC1L-ADORA2A, FOXD3, ZNF831, HNRNPA1P33, CAPN3, MANEAL, HKDC1, CACNA1S, LMNTD2, RP11-77K12.7, GUCY2C, JAG2, IGKJ4, RP11-96C23.11, CYP4F25P, IGKJ2, TTC22, PSD4, MYCL, RP11-77K12.5, SULT1A3, MROH1, IL2RA, XKR7,
ZBTB45P1, CRHBP, FAM25G, MGAM, HNRNPA1P17, ZSWIM8, DNMBP, SAA2-SAA4, FOXN3, PFN1P9, METTL17, NBPF4, TRABD2B, GJB4, MYH1, OS9, PRAC2, AC027682.1, DNMT3L, CHRM1, TMPRSS2, RP11-481L19.2, CERS6, IL9R, RNASE4,
COBL, SIGLEC17P, NBPF6, PAQR7, PNOC, HNRNPA1P34, KRT89P, CALR4P, ABCB1, PCBP2, LLNLF-173C4.1, RPL12P14, MYRFL, RP11-320N7.1, RP5-875O13.7, PLEKHA7, RP11-64D22.5, RAB44, RP11-226L15.1, LMOD2, CDK3, EPB41, NBPF7P, FAM27B, DDC,
RP11-505K9.4, VDR, RP11-481L19.3, FAM151A, CDRT15P1, R3HDML, DEFB131A, MS4A15, FBP2, PIK3R6, AC213203.1, PGA4, RP11-478C6.2, FOXC2, CSPG4P13, C5orf67, RPS9P1, RPL23AP22, MSH5-SAPCD1, AL365273.1, NFATC3, LBX2, LEMD1, RP11-141C7.2, PTMAP4,
FIGNL2, IRF6, FAM25C, HNRNPA1P9, KRT81, RP11-419C5.2, MGAM2, MT1CP, SLC44A3-AS1, CTXN2, RP11-250H24.2, API5P2, HSD3B1, CPSF1P1, RP5-875O13.6, RTL1, EHD4, RP1-37E16.12, RFLNA, STRIP1, GREP1, CD209, ACTN3, IFNWP19, RP11-1223D19.2,
AGAP7P, KRTAP5-2, CCDC85C, LINC03040, LAT, LMX1A, MYCN, RP11-756A22.7, SLC44A4, MOXD2P, HMGN2P47, BTG1P1, VPS11, CEACAM20, GRAMD1B, RP11-146B14.1, TRGV4, RP11-157L3.10, PPP2R2D, SLC25A24P1, ACAA1, FMO2, EVX1, HSFY2, LRRC77P
